Set: GOCC_NEUROMUSCULAR_JUNCTION
Species: Homo sapiens
Database: MSigDB 2026.2.Hs, GO cellular component
Description: neuromuscular junction
Exact source: GO:0031594

Members (89):
ACHE, ANK3, BLOC1S6, CAV3, CD2AP, CDH15, CDK5, CDK5R1, CHRNA1, CHRNB1, CHRND, CHRNE, CIB2, COL4A5, COLQ, CRK, CRKL, CXADR, DAG1, DES, DLG1, DLG2, DLG3, DLG4, DLGAP3,
DLGAP4, DNAJA3, DNAJC5, DOK7, DTNA, EFNA2, EPHA4, EPHA7, ERBB2, ERBB4, ERBIN, F2R, FCHSD1, FCHSD2, GRIA1, HSPG2, ITGA3, ITGB1, LAMA2, LAMA4, LAMA5, LAMB2, LARGE1, LRP4, MUSK,
MYH10, MYH9, NAPA, NEFL, NGFR, NLGN1, NRXN1, P2RX7, PDZRN3, PLS3, POSTN, PRKACA, PRKAR1A, PSEN1, RAPSN, SARM1, SERPINE2, SGCA, SGCB, SGCD, SGCG, SLC5A7, SLC8A3, SNTA1, SNTB1,
SPOCK1, SSPN, STX1B, SV2A, SYNC, SYNGR3, SYP, TBC1D24, TRIP4, TUBA1A, UNC13A, UNC13B, UNC13C, UTRN
